Organism: Homo sapiens
Source: Probes & Drugs

Targets (18):
- ADRA2B (adrenoceptor alpha 2B): biochemical pActivity 5.72
- AKR1C1 (aldo-keto reductase family 1 member C1): biochemical pActivity 5.69
- AKR1C2 (aldo-keto reductase family 1 member C2): biochemical pActivity 6.26; cellular pActivity 4.49
- AKR1C3 (aldo-keto reductase family 1 member C3): biochemical pActivity 6.34; cellular pActivity 5.81
- AKR1C4 (aldo-keto reductase family 1 member C4): biochemical pActivity 5.53
- ASIC1 (acid sensing ion channel subunit 1): blocker
- CHRM3 (cholinergic receptor muscarinic 3): biochemical pActivity 6.27
- DRD3 (dopamine receptor D3): biochemical pActivity 7.07
- FABP1 (fatty acid binding protein 1): biochemical pActivity 5.93
- FABP2 (fatty acid binding protein 2): biochemical pActivity 4.58
- HTR2C (5-hydroxytryptamine receptor 2C): biochemical pActivity 5.58
- KMT2A (lysine methyltransferase 2A): biochemical pActivity 4.6
- MEN1 (menin 1): biochemical pActivity 4.6
- PTGS1 (prostaglandin-endoperoxide synthase 1): inhibitor; biochemical pActivity 7.12; cellular pActivity 7.68
- PTGS2 (prostaglandin-endoperoxide synthase 2): inhibitor; biochemical pActivity 8.0; cellular pActivity 6.45
- SLC22A6 (solute carrier family 22 member 6): cellular pActivity 5.82
- SLC36A1 (solute carrier family 36 member 1): inhibitor
- TSHR (thyroid stimulating hormone receptor): biochemical pActivity 5.2

Compound: FLURBIPROFEN
